# Niemann-Pick disease type C1

Organism: Danio rerio
Source: Alliance of Genome Resources disease annotations
Evidence codes: IEA electronic annotation; TAS traceable author statement

A Niemann-Pick disease that has material basis in an autosomal recessive mutation of the NPC1 gene on chromosome 18q11.2.

Associated genes (2):
- npc1 (Niemann-Pick disease, type C1): implicated, TAS PMID:33079236; TAS (zf3971) PMID:37008782; TAS (y535) PMID:30135069; 4 more | implicated via orthology, IEA based on NPC1 (Hsa), Npc1 (Mmu)
- npc1l1 (NPC1-like 1): implicated via orthology, IEA based on NCR1 (Sce), Npc1a (Dme)

Identifier: DOID:0070113
Synonyms: Neurovisceral Storage Disease with Vertical Supranuclear Ophthalmoplegia; Niemann Pick Disease, Chronic Neuronopathic Form; Niemann Pick disease, Subacute Juvenile Form; Niemann-Pick disease type C1, adult form; Niemann-Pick disease type C1, juvenile form; Niemann-Pick disease with cholesterol esterification block
Parent terms: is a Niemann-Pick disease
